Nfatc4 (nuclear factor of activated T cells, cytoplasmic, calcineurin dependent 4)
Mus musculus, DoRothEA, low-confidence levels D and E

Confidence scale: A (highest, curated) to E (lowest, predicted from motifs or co-expression)

Confidence E, positive mode of regulation (1176):
1700030K09Rik, 3110001I22Rik, 4921524J17Rik, 4933405L10Rik, 4933424G06Rik, Aaas, Abca6, Abca9, Abl1, Abl2, Acaca, Acd, Acin1, Acsl5, Actr2, Ada, Adam10, Adam33, Adamts10, Adamts2, Adamts7, Adamtsl4, Adarb1, Adcy4, Adcy5,
Adcy6, Adgrl3, Adgrl4, Adissp, Aebp1, Afg1l, Afp, Agap3, Ager, Agpat4, Ahdc1, Aip, Ak9, Akap19, Akip1, Akna, Akt3, Alcam, Alkbh8, Ambp, Amph, Angptl1, Ank3, Ankdd1a, Ankrd10,
Ankrd13b, Ankrd13d, Ankrd53, Anks1, Aoc3, Ap1g2, Ap2a1, Ap2a2, Apbb1, Apbb2, Arap1, Arap3, Arf2, Arf6, Arfgap1, Arfgap2, Arhgap20, Arhgap33, Arhgap6, Arhgap8, Arhgef1, Arhgef15, Arhgef17, Arhgef25, Arhgef40,
Arid4b, Armc2, Armc9, Armcx1, Armcx2, Arnt, Artn, Asap3, Asb18, Asic1, Atn1, Atp2b1, Atp5f1e, Atp6v1h, Atp8b2, AW551984, Axl, B3gnt9, B4galnt1, Bax, Bbs5, BC028528, BC034090, Bcas3, Bcdin3d,
Bche, Bcorl1, Bdkrb1, Best1, Bex1, Bex2, Bicc1, Bin1, Bmerb1, Bmp1, Boc, Bod1, Bri3bp, Brix1, Brsk1, Brsk2, Btbd19, Btbd3, Btbd7, C1qtnf3, C1ra, C1rb, C1s1, C1s2, Ca11,
Cabs1, Cacna1h, Cacna2d4, Cacnb1, Cacnb3, Cadm2, Calhm2, Camk1, Cand1, Capn11, Capn3, Capn6, Card19, Caskin2, Catip, Cavin1, Cbln3, Cby1, Cc2d2b, Ccdc116, Ccdc13, Ccdc149, Ccdc30, Ccdc74a, Ccdc78,
Ccdc8, Ccdc92, Cchcr1, Ccl12, Ccl20, Ccl8, Ccnb3, Ccnd2, Ccnl2, Ccr10, Ccs, Cd37, Cd81, Cdc25b, Cdc42ep5, Cdhr4, Cdk1, Cdk5rap3, Cdk9, Cdkn2c, Cdr2l, Cecr2, Cenpp, Cenpt, Cep126,
Cep164, Cep170, Cep85, Cep89, Cercam, Cers5, Cfap300, Cfap91, Chchd7, Chd3, Chd8, Chml, Chmp3, Chn2, Chordc1, Chrd, Chrna6, Chst3, Cideb, Cit, Clasrp, Clcn3, Cldn11, Cldn15, Clec11a,
Clec2m, Clec3a, Clip3, Clk3, Clock, Clstn3, Cmtm3, Cnot12, Cnot3, Cnpy4, Cnrip1, Cntln, Cntn1, Cntnap1, Cntrob, Cobll1, Cog6, Col16a1, Col1a1, Col25a1, Col5a1, Col5a3, Col6a1, Col6a2, Colq,
Coro2b, Coro6, Coro7, Cox7a1, Coxfa4l2, Cpeb1, Cplx1, Cplx2, Cpne1, Cpt1c, Cramp1, Crip2, Crisp4, Crmp1, Crocc, Crybg1, Csdc2, Csf1r, Csf3r, Csmd1, Cspg4, Ctsk, Cttn, Ctxn3, Cx3cl1,
Cxxc1, Cygb, Cylc1, Cylc2, Cyld, Cyp20a1, Czib, D030056L22Rik, D630003M21Rik, Dab2ip, Daglb, Dbn1, Dbndd2, Dbr1, Dcakd, Dcn, Defb26, Dennd2a, Dennd3, Dennd4b, Dennd5a, Dip2a, Dixdc1, Dlat, Dlg2,
Dlg4, Dmpk, Dnajc19, Dnhd1, Dnm1, Dock11, Dok1, Dop1b, Dph7, Dppa3, Dpy19l1, Dpy19l2, Dpysl2, Dse, Dtd2, Dtx3, Dusp6, Dxo, Dynlrb2, Dyrk1a, Dzip1, Dzip1l, Ebf1, Ebf4, Ece1,
Ect2, Efemp2, Efs, Egfl7, Egfl8, Egln2, Ehd2, Eif4ebp2, Elk4, Elp1, Emilin1, Enkd1, Eno2, Enoph1, Entpd1, Entpd5, Epb41l2, Epm2a, Epor, Eppin, Eps8, Erap1, Esrrg, Etnk1, Etv1,
Eva1b, Evi5, Ezh1, Fabp1, Fads3, Fam110b, Fam120a, Fam131a, Fam135a, Fam162b, Fam193b, Fam20a, Fam8a1, Fancm, Fbln1, Fbln5, Fbln7, Fbxl2, Fbxl7, Fbxo17, Fbxo2, Fbxo24, Fcgrt, Fchsd1, Fcrl6,
Fes, Fez1, Fezf1, Fgd1, Fgfr1, Fgfr4, Fgl1, Fhip2b, Fhod1, Fkbp10, Fkbp1b, Flt3l, Fmnl3, Fmo1, Fmo3, Fmod, Foxred2, Fra10ac1, Frmd3, Fsaf1, Fst, Fstl3, Ftl1, Ftl1-ps1, Fxyd1,
Fxyd2, Fxyd7, Fzd4, Gabbr1, Garem2, Gart, Gas6, Gask1a, Gata2, Gbgt1, Gck, Gdf11, Gdi1, Gdpd5, Gfpt2, Ggt5, Ggt7, Ghitm, Gja8, Gli2, Glra4, Gls, Glt8d2, Gnas, Gnb3,
Gne, Gnl1, Gon4l, Gphb5, Gpr153, Gpr161, Gpr162, Gpr173, Gpr65, Gprc5a, Gprc5c, Gpsm1, Gramd1a, Grb10, Grcc10, Grhl3, Grik5, Grk5, Grm6, Grtp1, Gsdmd, Gss, Gucy1a1, Gypc, Gzf1,
H2-Ab1, Haghl, Has3, Hcfc1r1, Hdac6, Hdac7, Heatr5a, Hectd1, Herc4, Hes1, Hfm1, Hhipl1, Hikeshi, Hltf, Hlx, Hmbox1, Hmg20b, Hoxb2, Hoxb3, Hoxc6, Hoxd9, Hsd17b14, Hsf4, Hspa12a, Hspa12b,
Hspa1a, Hspa1b, Hspb6, Hspg2, Htr2a, Htr3a, Htra1, Htra3, I830077J02Rik, Iars1, Ica1l, Id3, Id4, Iffo1, Ifi27, Ifit1, Ifit1bl1, Ifit1bl2, Ifngr1, Ift122, Ift140, Ift81, Igfbp4, Ikzf1, Il17rc,
Impa1, Inafm1, Inf2, Inpp5b, Inpp5e, Inppl1, Insyn1, Ints11, Ints13, Iqck, Irag1, Irf3, Irf4, Irgq, Islr, Isyna1, Itga4, Itga5, Itga7, Kank2, Kcnd1, Kcne4, Kcnip2, Kcnip3, Kcnj8,
Kcnmb2, Kcnq4, Kcnt2, Kctd10, Kctd15, Kctd17, Kif5b, Kif7, Klc1, Klc2, Klhl12, Klre1, Klrh1, Klri1, Klri2, Kmt5c, Krabd3, Krt222, Krtap5-2, Ksr1, Lama5, Lamb2, Lamc3, Larp6, Lcat,
Lcorl, Leng8, Letm2, Lgi4, Lhfp, Lims2, Lin7a, Lingo2, Lmbr1l, Lmo3, Lox, Loxl3, Lpcat1, Lrch2, Lrp1, Lrp3, Lrrc20, Lrrc4c, Lrrk2, Lrsam1, Lsmem1, Ltbp3, Ltn1, Luc7l, Lum,
Lurap1, Lzts2, Macf1, Macrod2, Mamdc2, Mamld1, Map3k12, Mapk11, Mapk12, Mapk15, Mapk8ip3, Marchf10, Marchf7, Mark1, Marveld1, Mast2, Mast3, Matcap1, Mcf2l, Mcrip1, Mdga1, Meis1, Meis3, Mest, Mex3b,
Mfap2, Mfsd11, Mgp, Mia2, Mib2, Mical1, Minar1, Mindy4, Mipep, Mitd1, Mllt1, Mmp17, Mmp2, Mmp23, Mob2, Mobp, Mocs1, Mon2, Mov10, Mpp2, Mrgprf, Mrpl30, Mrps24, Msh6, Mtfp1,
Mtmr11, Mus81, Mxra8, Myh1, Myo15a, Myo15b, Myo1b, Myo9b, Myom1, Mzf1, N4bp2l2, Naaladl1, Nab2, Nacad, Nadk, Nasp, Nat14, Naxd, Nbeal2, Nbl1, Nbn, Ncam2, Ncf4, Nckap5l, Ndufaf4,
Necab3, Net1, Neurl1b, Nexn, Nfasc, Nfatc1, Nfia, Nfyc, Nhlrc2, Nisch, Nkg7, Nkx2-3, Nlgn2, Nlgn3, Nlrp1a, Nlrp1b, Nmd3, Nme4, Nod1, Notch3, Nova1, Nox3, Npdc1, Npepps, Nphp1,
Nphp3, Npr1, Npr2, Npvf, Nr1h3, Nr2f1, Nrcam, Nrg4, Nrsn2, Nsmf, Nt5e, Numbl, Nupr1, Oaz2, Obsl1, Ogfr, Ogg1, Olfml3, Omd, Omg, Opn1sw, Optc, Or4c107, Or4c108, Or4c109,
Or4c110, Or4c111, Or4c112, Or4c113, Or4c114, Or4c115, Or4c116, Or4c117, Or4c118, Or4c119, Or4c120, Or4c121, Or4c122, Or4c124, Or4c15, Or4c15b, Or4c3, Or52n5, Or9q2, Osbpl3, Osbpl5, Osbpl7, Osr2, Otor, Otud5,
Oxa1l, P3h1, P3h3, P3h4, P4htm, Pacs2, Pagr1a, Pagr1b, Palm, Pamr1, Papln, Pappa, Papss1, Parp14, Paxx, Pbx2, Pcdh15, Pcdh18, Pcdhb20, Pced1a, Pcgf2, Pcnx3, Pde1b, Pde2a, Pde4a,
Pde7a, Pdgfrb, Pdia3, Pdlim7, Pdpr, Pdzd4, Pdzd7, Pear1, Pfkm, Pgghg, Phc1, Phf1, Phf19, Phf21a, Phlda3, Phldb1, Phlpp2, Phykpl, Pias3, Pinlyp, Pip5k1c, Piwil4, Pkd1, Pkdcc, Pkn3,
Plcg1, Plekha5, Plekhg2, Plekhh2, Plekho1, Plod3, Plpp1, Plpp7, Plppr2, Plxdc1, Plxna3, Plxnb3, Plxnd1, Pml, Podn, Pofut2, Poglut2, Polr2h, Pou3f3, Pou6f1, Ppfia2, Pphln1, Ppm1f, Ppm1m, Ppp1r12c,
Ppp1r14a, Ppp1r3f, Ppp2r5b, Ppp6r3, Ppt2, Praf2, Prcd, Prickle2, Prima1, Prkacb, Prkn, Prmt5, Prpf40b, Prr14, Prrt1, Prrt2, Prss53, Psd3, Psd4, Ptdss2, Pth1r, Ptov1, Ptp4a3, Ptpdc1, Ptprs,
Pxdc1, Pxdn, Pxn, Pxylp1, Rab11a, Rab11fip3, Rab13, Rab29, Rab2a, Rab34, Rab3il1, Racgap1, Rad17, Radil, Rapgef3, Rapgef4, Rarres2, Rasgrp2, Rasl12, Rbfox1, Rbm14, Rbm33, Rbm6, Rbm8a, Rbm8a2,
Rbms2, Rbmy, Rbpms, Rcn3, Reep2, Rem1, Renbp, Rex2, Rgl2, Rgl3, Rhbdf1, Rhoc, Rhoj, Rhpn1, Rimklb, Ring1, Ripk2, Ripor1, Ripor3, Rnaseh2c, Rnf111, Rnf112, Rnf113a1, Rnf113a2, Rnf146,
Rnf166, Rnf212b, Rnf215, Rnf217, Robo3, Rprd2, Rras, Rtl5, Rtl8a, Rtl8b, Rtl8c, Rtn2, Rufy1, Rusc1, Rusc2, Rxrb, S100a13, S100a2, S1pr2, Safb2, Samd11, Samd14, Samd5, Satb2, Saxo1,
Saxo4, Sc5d, Scaf4, Scarf1, Scarf2, Scn1b, Scrt2, Sdf2, Sdf2l1, Sec16a, Sec23b, Selenow, Sema3a, Sema3b, Sema4c, Sema4f, Sema6c, Sephs1, Sephs2, Septin5, Serpinb3a, Serpinb3b, Serpinb3c, Serpinb3d, Serping1,
Sertad3, Sf3b1, Sfrp2, Sfxn3, Sgca, Sgcz, Sgpl1, Sgpp2, Sgsm2, Sh3pxd2a, Sh3pxd2b, Sh3yl1, Shank3, She, Shf, Shfl, Sipa1, Sipa1l1, Six5, Sla, Slc12a4, Slc12a7, Slc15a3, Slc16a2, Slc16a4,
Slc1a7, Slc22a14, Slc22a17, Slc24a5, Slc25a27, Slc25a28, Slc25a29, Slc26a10, Slc26a6, Slc27a1, Slc27a3, Slc29a1, Slc35a1, Slc35g2, Slc39a13, Slc43a1, Slc43a3, Slc45a1, Slc4a2, Slc4a3, Slc6a16, Slc75a1, Slc9a5, Slco1b2, Slitrk2,
Sltm, Smad7, Smarca4, Smarcd3, Smco2, Smo, Smoc2, Smtn, Sned1, Snx21, Snx33, Socs6, Sorbs3, Sorcs3, Sp5, Spaca6, Spag4, Spata6, Speg, Spock3, Spon1, Srbd1, Src, Srgap3, Srrm3,
Srxn1, Ssbp2, Ssbp4, Ssc5d, Sstr2, St3gal2, St3gal5, St6galnac6, Stab1, Stat2, Stat4, Stat5b, Stat6, Stk11, Ston1, Strap, Strip1, Stum, Stx2, Stx7, Stxbp1, Sulf1, Supt20, Sv2a, Svep1,
Syap1, Syde1, Syf2, Sympk, Syngap1, Syngr1, Sypl2, Sytl4, Tafa5, Taz, Tbc1d17, Tbc1d2b, Tbkbp1, Tbx18, Tbx19, Tbx2, Tcea2, Tceal1, Tceal7, Tcf12, Tcf7l1, Tcirg1, Tdrp, Tead2, Tfg,
Tgfb1i1, Thap3, Thbs3, Thoc5, Thop1, Thpo, Ticrr, Tie1, Tjap1, Tlcd5, Tle2, Tm6sf2, Tmed10, Tmem131l, Tmem132b, Tmem150a, Tmem161a, Tmem176a, Tmem181a, Tmem200b, Tmem240, Tmem245, Tmem255b, Tmem263, Tmem44,
Tmem59l, Tmem91, Tmem94, Tmtc1, Tmx4, Tnfrsf14, Tnrc6a, Tns2, Tpm2, Tram2, Trank1, Trdmt1, Trim3, Trip10, Tro, Trp63, Trpc1, Trpc4ap, Trpc5os, Trpc6, Tshz3, Tsnaxip1, Tspan4, Ttbk2, Ttc17,
Ttc23, Ttc3, Ttc7b, Ttll3, Ttyh2, Tubg2, Tulp3, Twist1, Twist2, Txndc9, Ube2e2, Ube3b, Ubqlnl, Uimc1, Ulk1, Unc13b, Unc45a, Upp2, Uqcc6, Usf1, Uso1, Usp11, Usp20, Usp21, Usp25,
Usp35, Usp54, Vamp5, Vim, Vipr2, Vkorc1, Vnn3, Vrk2, Vwa5a, Wdr1, Wdr19, Wdr54, Wdr59, Wdr86, Whrn, Wnk2, Wnt6, Wwc2, Wwtr1, Xbp1, Xrcc3, Xrn2, Xrra1, Yap1, Ypel4,
Ythdf1, Zc3h6, Zcchc12, Zcchc18, Zcchc24, Zcchc8, Zdhhc19, Zeb1, Zfp266, Zfp276, Zfp423, Zfp467, Zfp512, Zfp523, Zfp534, Zfp558, Zfp606, Zfp608, Zfp618, Zfp644, Zfp760, Zfp820, Zfp942, Zfp943, Zfp944,
Zfp945, Zfp946, Zfp947, Zfp978, Zfp979, Zfp980, Zfp981, Zfp984, Zfp985, Zfp986, Zfp987, Zfp988, Zfp989, Zfp990, Zfp991, Zfp992, Zfp993, Zfp994, Zfp995, Zfta, Zkscan17, Zmym2, Zmynd11, Zscan18, Zswim8,
Zyx
